# GO0030346 protein phosphatase 2b binding

Organism: Rattus norvegicus
Source: miEAA, miRWalk GO mature

microRNAs (2):
rno-miR-290 rno-miR-499-5p
